Cell type: Mesenchymal progenitor cell, Blood
Species: Mus musculus
Database: CellMarker 2.0
Cell Ontology: CL:0000134
Papers: Analysis of CD14 expression levels in putative mesenchymal progenitor cells isolated from equine bone marrow. Stem cells and development 2010 (PMID 20722500)
Tissue: Blood
Condition: normal

Marker genes (1):
- Cd14 (CD14 antigen): experiment (PMID 20722500)
